# Alagille syndrome

Organism: Homo sapiens
Source: GenCC gene-disease validity submissions

Genes (2):
- MMP15 (matrix metallopeptidase 15): moderate (autosomal recessive, PanelApp Australia) PMID:33875846
- NOTCH2 (notch receptor 2): definitive (autosomal dominant, ClinGen) PMID:11171333 PMID:15307138; moderate (autosomal dominant, Illumina) PMID:11171333 PMID:11861489; strong (autosomal dominant, PanelApp Australia) PMID:16773578 PMID:21378985

Identifier: MONDO:0007318
